Organism: Homo sapiens
Source: Orphanet rare diseases and associated genes

Associated genes (1):
- HADH (hydroxyacyl-CoA dehydrogenase): disease-causing germline mutation(s)

Disease: Hyperinsulinism due to short chain 3-hydroxylacyl-CoA dehydrogenase deficiency
A rare form of congenital diazoxide-sensitive diffuse hyperinsulinism due to short chain 3 hydroxylacyl-CoA dehydrogenase (SCHAD; HADH gene) deficiency and characterized by hyperinsulinemic hypoglycemia with seizures and reported to respond well to diazoxide. It presents with the classical manifestations of hyperinsulinemic hypoglycemia. Exceptional complications include sudden death, and in one case fulminant hepatic failure.
Identifier: ORPHA:71212
Parent terms: is a 3-hydroxyacyl-CoA dehydrogenase deficiency; is a Diazoxide-sensitive diffuse hyperinsulinism; is a Neurometabolic disease; is a Energy metabolism disorder with epilepsy
